response to heat (GO:0009408)
Homo sapiens, miEAA, GO Annotations indirect mature

microRNAs (557):
hsa-miR-3147, hsa-miR-211-5p, hsa-miR-877-5p, hsa-miR-3622b-3p, hsa-miR-5690, hsa-miR-6870-5p, hsa-miR-6728-5p, hsa-miR-4311, hsa-miR-1289, hsa-miR-567, hsa-miR-450b-3p, hsa-miR-3977, hsa-miR-3689b-3p, hsa-miR-3125, hsa-miR-548aq-5p, hsa-miR-4708-5p, hsa-miR-211-3p, hsa-miR-6823-5p, hsa-miR-4728-5p, hsa-miR-6515-3p, hsa-miR-3160-3p, hsa-miR-548ar-5p, hsa-miR-193b-3p, hsa-miR-1298-5p, hsa-miR-6747-3p,
hsa-miR-6077, hsa-miR-4802-3p, hsa-miR-6821-3p, hsa-miR-5787, hsa-miR-548au-5p, hsa-miR-525-5p, hsa-miR-6831-5p, hsa-miR-6516-5p, hsa-miR-3916, hsa-miR-6749-3p, hsa-miR-520g-3p, hsa-miR-20b-5p, hsa-miR-600, hsa-miR-6514-5p, hsa-miR-6755-3p, hsa-miR-548y, hsa-miR-6501-3p, hsa-miR-6513-3p, hsa-miR-3938, hsa-miR-6887-5p, hsa-miR-501-5p, hsa-miR-130b-5p, hsa-miR-3927-3p, hsa-miR-760, hsa-miR-6765-3p,
hsa-let-7c-5p, hsa-miR-4425, hsa-miR-1207-5p, hsa-miR-6838-5p, hsa-miR-543, hsa-miR-7111-5p, hsa-miR-548ae-3p, hsa-miR-6825-5p, hsa-miR-4649-3p, hsa-miR-8085, hsa-miR-7-1-3p, hsa-miR-4294, hsa-miR-483-3p, hsa-miR-1206, hsa-miR-4487, hsa-miR-7853-5p, hsa-miR-129-2-3p, hsa-miR-18b-5p, hsa-miR-16-5p, hsa-miR-7157-5p, hsa-miR-3941, hsa-miR-6501-5p, hsa-miR-6798-3p, hsa-miR-224-3p, hsa-miR-421,
hsa-miR-6799-5p, hsa-miR-665, hsa-miR-31-5p, hsa-miR-361-3p, hsa-miR-3162-3p, hsa-miR-148b-3p, hsa-miR-924, hsa-miR-425-3p, hsa-miR-6086, hsa-miR-31-3p, hsa-miR-365b-3p, hsa-miR-4753-3p, hsa-miR-320c, hsa-miR-2276-5p, hsa-miR-10a-5p, hsa-miR-34a-3p, hsa-miR-6754-5p, hsa-miR-324-3p, hsa-miR-548am-5p, hsa-miR-214-5p, hsa-miR-99b-3p, hsa-miR-1323, hsa-let-7a-5p, hsa-miR-302e, hsa-miR-7156-3p,
hsa-miR-548aj-3p, hsa-miR-3155a, hsa-miR-3689c, hsa-miR-372-3p, hsa-miR-4723-5p, hsa-miR-4711-3p, hsa-miR-548ad-5p, hsa-miR-6890-3p, hsa-miR-5580-3p, hsa-miR-505-3p, hsa-miR-3192-5p, hsa-miR-223-5p, hsa-miR-3155b, hsa-miR-6851-5p, hsa-miR-6088, hsa-miR-6510-5p, hsa-miR-1910-3p, hsa-miR-4781-3p, hsa-miR-6790-3p, hsa-miR-744-3p, hsa-miR-135b-3p, hsa-miR-212-5p, hsa-miR-6513-5p, hsa-miR-133a-3p, hsa-miR-522-3p,
hsa-miR-6771-3p, hsa-miR-4458, hsa-miR-520f-3p, hsa-miR-1244, hsa-miR-92b-3p, hsa-miR-6756-3p, hsa-miR-3691-3p, hsa-miR-4756-5p, hsa-miR-6847-3p, hsa-miR-139-5p, hsa-miR-200c-5p, hsa-miR-4703-3p, hsa-miR-520e-3p, hsa-miR-99a-3p, hsa-miR-548h-5p, hsa-miR-4710, hsa-miR-218-5p, hsa-miR-6808-5p, hsa-miR-141-5p, hsa-miR-383-5p, hsa-miR-4478, hsa-miR-4524a-3p, hsa-miR-4738-3p, hsa-miR-650, hsa-miR-499b-5p,
hsa-miR-425-5p, hsa-miR-147a, hsa-miR-6804-5p, hsa-miR-7845-5p, hsa-miR-1305, hsa-miR-4438, hsa-miR-6811-3p, hsa-miR-1284, hsa-miR-8080, hsa-miR-7154-5p, hsa-miR-6795-5p, hsa-miR-125b-1-3p, hsa-miR-30b-3p, hsa-miR-6893-5p, hsa-miR-6511a-5p, hsa-miR-3178, hsa-miR-4768-3p, hsa-miR-3976, hsa-miR-6846-5p, hsa-miR-484, hsa-miR-6805-5p, hsa-miR-520d-3p, hsa-miR-7851-3p, hsa-miR-4722-5p, hsa-miR-4763-3p,
hsa-miR-4768-5p, hsa-miR-18a-3p, hsa-miR-642a-5p, hsa-miR-6817-3p, hsa-miR-520a-5p, hsa-miR-7151-3p, hsa-miR-5695, hsa-miR-576-5p, hsa-miR-23a-3p, hsa-miR-623, hsa-let-7d-5p, hsa-miR-3686, hsa-miR-6739-3p, hsa-miR-548i, hsa-miR-1972, hsa-miR-7159-5p, hsa-miR-8060, hsa-miR-520b-3p, hsa-miR-4684-5p, hsa-miR-1277-5p, hsa-miR-4309, hsa-miR-204-5p, hsa-miR-433-5p, hsa-miR-500b-5p, hsa-miR-1321,
hsa-miR-146a-5p, hsa-miR-3622a-5p, hsa-miR-424-5p, hsa-miR-4423-5p, hsa-miR-1306-5p, hsa-miR-6744-3p, hsa-miR-302b-3p, hsa-miR-105-5p, hsa-miR-320d, hsa-let-7g-5p, hsa-miR-25-3p, hsa-miR-3928-3p, hsa-miR-1255a, hsa-miR-320b, hsa-miR-6847-5p, hsa-miR-6499-5p, hsa-miR-4731-5p, hsa-miR-548x-3p, hsa-miR-548ay-5p, hsa-miR-198, hsa-miR-548av-5p, hsa-miR-6768-5p, hsa-miR-3942-3p, hsa-miR-6833-3p, hsa-miR-4742-3p,
hsa-miR-455-3p, hsa-miR-4465, hsa-miR-4707-3p, hsa-miR-3622a-3p, hsa-miR-1203, hsa-miR-7107-5p, hsa-miR-548am-3p, hsa-miR-769-3p, hsa-miR-4677-3p, hsa-let-7b-5p, hsa-miR-3151-3p, hsa-miR-6788-5p, hsa-miR-3973, hsa-miR-7156-5p, hsa-miR-93-5p, hsa-miR-101-3p, hsa-miR-603, hsa-miR-1228-3p, hsa-miR-4451, hsa-miR-155-5p, hsa-miR-548w, hsa-miR-4732-5p, hsa-miR-6859-5p, hsa-miR-495-3p, hsa-miR-24-3p,
hsa-miR-6780a-5p, hsa-miR-30c-2-3p, hsa-miR-548j-3p, hsa-miR-20a-5p, hsa-miR-6849-3p, hsa-miR-6134, hsa-miR-5698, hsa-miR-323b-3p, hsa-miR-1255b-5p, hsa-miR-7977, hsa-miR-619-5p, hsa-miR-6499-3p, hsa-miR-98-5p, hsa-miR-103a-2-5p, hsa-miR-7110-3p, hsa-miR-3127-3p, hsa-miR-222-3p, hsa-miR-6731-5p, hsa-miR-197-3p, hsa-miR-889-5p, hsa-miR-497-5p, hsa-miR-26b-5p, hsa-miR-361-5p, hsa-miR-6881-3p, hsa-miR-5197-3p,
hsa-miR-30d-5p, hsa-miR-8079, hsa-miR-335-5p, hsa-miR-4310, hsa-miR-519d-3p, hsa-miR-129-5p, hsa-miR-4429, hsa-miR-140-3p, hsa-miR-485-5p, hsa-miR-130b-3p, hsa-miR-302c-3p, hsa-miR-26a-5p, hsa-miR-365a-3p, hsa-miR-450a-1-3p, hsa-miR-548l, hsa-miR-548ab, hsa-miR-548ae-5p, hsa-miR-4641, hsa-miR-30c-1-3p, hsa-miR-4269, hsa-miR-299-3p, hsa-miR-3122, hsa-miR-3074-5p, hsa-miR-887-5p, hsa-miR-195-5p,
hsa-miR-17-5p, hsa-miR-526b-3p, hsa-miR-1915-3p, hsa-miR-6878-3p, hsa-miR-7162-3p, hsa-miR-6774-5p, hsa-miR-548k, hsa-miR-3674, hsa-miR-520a-3p, hsa-miR-4293, hsa-miR-183-3p, hsa-miR-1909-3p, hsa-miR-4770, hsa-miR-4666a-5p, hsa-miR-6757-5p, hsa-miR-362-3p, hsa-miR-196a-5p, hsa-miR-411-5p, hsa-miR-6514-3p, hsa-miR-6853-5p, hsa-miR-329-3p, hsa-miR-3617-3p, hsa-miR-6856-5p, hsa-miR-27a-3p, hsa-miR-6826-3p,
hsa-miR-615-3p, hsa-miR-548c-5p, hsa-miR-512-3p, hsa-miR-1247-5p, hsa-miR-4729, hsa-miR-6780b-3p, hsa-miR-186-3p, hsa-miR-215-5p, hsa-miR-8485, hsa-miR-493-3p, hsa-miR-4679, hsa-miR-5003-5p, hsa-miR-6883-5p, hsa-miR-1913, hsa-miR-142-3p, hsa-miR-6516-3p, hsa-miR-889-3p, hsa-miR-103a-3p, hsa-miR-548n, hsa-miR-15b-5p, hsa-miR-4650-5p, hsa-miR-190a-5p, hsa-miR-152-3p, hsa-miR-378a-3p, hsa-miR-548aq-3p,
hsa-miR-6886-3p, hsa-miR-129-1-3p, hsa-miR-2467-3p, hsa-miR-4290, hsa-miR-4469, hsa-miR-10a-3p, hsa-miR-30e-5p, hsa-miR-6815-3p, hsa-miR-3911, hsa-miR-6873-5p, hsa-miR-548p, hsa-miR-6736-3p, hsa-miR-5089-5p, hsa-miR-6866-3p, hsa-miR-544b, hsa-miR-6798-5p, hsa-miR-539-5p, hsa-miR-2115-3p, hsa-miR-4430, hsa-miR-377-3p, hsa-miR-15a-5p, hsa-miR-7111-3p, hsa-miR-6715b-5p, hsa-miR-6746-5p, hsa-miR-644a,
hsa-miR-149-3p, hsa-miR-3929, hsa-miR-6832-3p, hsa-miR-582-5p, hsa-miR-1182, hsa-miR-4284, hsa-miR-320a-3p, hsa-miR-1278, hsa-miR-199a-3p, hsa-miR-192-5p, hsa-miR-520c-3p, hsa-miR-636, hsa-miR-550a-3p, hsa-miR-8062, hsa-miR-4500, hsa-miR-4270, hsa-miR-4273, hsa-miR-5006-3p, hsa-miR-6867-5p, hsa-miR-30b-5p, hsa-let-7i-5p, hsa-miR-1297, hsa-miR-302d-3p, hsa-miR-6848-5p, hsa-miR-6758-5p,
hsa-miR-3689d, hsa-miR-635, hsa-miR-7847-3p, hsa-miR-5193, hsa-miR-6880-5p, hsa-miR-302a-3p, hsa-miR-4780, hsa-miR-206, hsa-miR-3145-5p, hsa-miR-185-5p, hsa-miR-7-2-3p, hsa-miR-5589-5p, hsa-miR-4524b-3p, hsa-miR-8054, hsa-let-7f-5p, hsa-miR-3689a-3p, hsa-miR-6840-3p, hsa-miR-1273h-5p, hsa-miR-6796-3p, hsa-miR-6832-5p, hsa-miR-4662a-3p, hsa-miR-548ak, hsa-miR-6765-5p, hsa-miR-4691-5p, hsa-miR-3913-5p,
hsa-miR-7106-5p, hsa-miR-493-5p, hsa-miR-548j-5p, hsa-miR-4441, hsa-miR-4778-5p, hsa-miR-6504-3p, hsa-miR-186-5p, hsa-miR-375-3p, hsa-miR-6809-3p, hsa-miR-3184-3p, hsa-miR-6764-5p, hsa-miR-371a-5p, hsa-miR-188-5p, hsa-miR-219a-2-3p, hsa-miR-5088-5p, hsa-miR-1304-3p, hsa-miR-3133, hsa-miR-1234-3p, hsa-miR-7160-5p, hsa-miR-4686, hsa-miR-577, hsa-miR-302a-5p, hsa-miR-4312, hsa-miR-4694-3p, hsa-miR-3660,
hsa-miR-3613-3p, hsa-miR-548b-5p, hsa-miR-4257, hsa-miR-7152-3p, hsa-miR-190b-5p, hsa-miR-4326, hsa-miR-5696, hsa-miR-362-5p, hsa-miR-125a-5p, hsa-miR-6506-5p, hsa-miR-374a-3p, hsa-miR-548d-5p, hsa-miR-586, hsa-miR-6873-3p, hsa-miR-877-3p, hsa-miR-106a-5p, hsa-miR-4739, hsa-miR-183-5p, hsa-miR-6787-3p, hsa-miR-4757-5p, hsa-miR-6892-3p, hsa-miR-92a-3p, hsa-miR-383-3p, hsa-miR-5011-5p, hsa-miR-548bb-5p,
hsa-miR-4667-3p, hsa-miR-150-5p, hsa-miR-574-5p, hsa-miR-4755-5p, hsa-miR-6771-5p, hsa-miR-138-5p, hsa-miR-548ap-5p, hsa-miR-3934-3p, hsa-miR-3943, hsa-miR-106b-5p, hsa-miR-378a-5p, hsa-miR-224-5p, hsa-miR-3192-3p, hsa-miR-4711-5p, hsa-miR-6778-3p, hsa-miR-335-3p, hsa-miR-3197, hsa-miR-4772-5p, hsa-miR-7152-5p, hsa-miR-4724-5p, hsa-miR-6842-3p, hsa-miR-6792-3p, hsa-miR-656-3p, hsa-miR-548a-5p, hsa-miR-6779-5p,
hsa-miR-1226-3p, hsa-let-7e-5p, hsa-miR-148a-3p, hsa-miR-520h, hsa-miR-377-5p, hsa-miR-1827, hsa-miR-200c-3p, hsa-miR-3652, hsa-miR-4772-3p, hsa-miR-34c-5p, hsa-miR-431-5p, hsa-miR-559, hsa-miR-143-3p, hsa-miR-4279, hsa-miR-4505, hsa-miR-6780a-3p, hsa-miR-3198, hsa-miR-1-3p, hsa-miR-410-3p, hsa-miR-548ah-3p, hsa-miR-1468-3p, hsa-miR-4433a-3p, hsa-miR-4786-5p, hsa-miR-497-3p, hsa-miR-490-3p,
hsa-miR-3121-5p, hsa-miR-6856-3p, hsa-miR-28-5p, hsa-miR-4526, hsa-miR-548as-5p, hsa-miR-4716-5p, hsa-miR-4726-3p, hsa-miR-3065-5p, hsa-miR-5590-5p, hsa-miR-4299, hsa-miR-940, hsa-miR-373-3p, hsa-miR-548o-5p, hsa-miR-190a-3p, hsa-miR-558, hsa-miR-7855-5p, hsa-miR-2278, hsa-miR-6722-3p, hsa-miR-15b-3p, hsa-miR-3612, hsa-miR-5688, hsa-miR-6884-5p, hsa-miR-6785-5p, hsa-miR-30c-5p, hsa-miR-297,
hsa-miR-30a-5p, hsa-miR-3692-3p, hsa-miR-128-3p, hsa-miR-1245a, hsa-miR-8088, hsa-miR-29a-3p, hsa-miR-2392
